Organism: Homo sapiens
Source: Enrichr library Azimuth Cell Types 2021
Set type: marker genes of a cell type
Resource: https://azimuth.hubmapconsortium.org/

Genes (10):
- MIR101-1 (microRNA 101-1)
- CDH23 (cadherin related 23)
- TGFBR2 (transforming growth factor beta receptor 2)
- SPHKAP (SPHK1 interactor, AKAP domain containing)
- SP8 (Sp8 transcription factor)
- PAX6 (paired box 6)
- ALK (ALK receptor tyrosine kinase)
- PDZRN4 (PDZ domain containing ring finger 4)
- ZNF804A (zinc finger protein 804A)
- GPC3 (glypican 3)

Gene list: PAX6+ MIR101-1+ Layer 1 GABAergic Neuron CL0000617
